# increased serum pyruvate

Organism: Homo sapiens
Source: Harmonizome dataset HPO Gene-Disease Associations
Set type: phenotype
Association: gene-phenotype associations by mapping disease genes to disease phenotypes
Measurement: association by data aggregation

An increased concentration of pyruvate in the blood. (Human Phenotype Ontology, HP_0003542)

Genes (8):
- MPC1 (mitochondrial pyruvate carrier 1)
- AIFM1 (apoptosis inducing factor mitochondria associated 1)
- UQCRC2 (ubiquinol-cytochrome c reductase core protein 2)
- LDHA (lactate dehydrogenase A)
- PC (pyruvate carboxylase)
- PDHX (pyruvate dehydrogenase complex component X)
- BCS1L (BCS1 ubiquinol-cytochrome c reductase complex chaperone)
- ACAT2 (acetyl-CoA acetyltransferase 2)

Link: http://compbio.charite.de/hpoweb/showterm?id=HP:0003542
